Paneth cell:Intestine
Homo sapiens, Enrichr library CellMarker Augmented 2021

Set type: marker genes of a cell type
Resource: http://biocc.hrbmu.edu.cn/CellMarker/

Genes (68):
IFNA7, ABCD1P5, IFNA2, IFNA5, TRAF6P1, RPL36P19, IL22, IL17F, MTATP6P21, OR1D3P, RPSAP35, IL4, OR13C9, IL13, IL21, OR10H3, OR2J1, OR3A4P, IFNA6, SERPINE4P, OR7A1P, OR5AH1P, OR10C1, IL2, IL17A,
IL5, RRM2P2, MTND3P6, OR2U2P, OR2N1P, IL3, MTCYBP2, ZNF646P1, MTHFD2P2, OR10J3, DPPA5P1, OR2J4P, OR9Q2, OR2T7, IL31, OR7D4, TAAR9, IFNA12P, RPL31P54, PRKACG, MOS, OR7C2, SRGNP1, OR51L1, OR2A15P,
POM121L13P, OR6C3, OR4C5, DBIP1, IL9, OR2G1P, OR2J2, OR10A7, RPL30P16, OR4K15, GARIN3, RPS26P5, BECN1P2, OR14J1, OR13C4, TAAR8, OR5V1, OR10J2P
